Organism: Homo sapiens
Source: miEAA, GO Annotations indirect mature

microRNAs (64):
hsa-miR-6756-3p hsa-miR-205-5p hsa-miR-6763-5p hsa-miR-362-3p hsa-miR-222-5p hsa-miR-326 hsa-miR-939-5p hsa-miR-7155-5p hsa-miR-26b-5p hsa-miR-4700-5p hsa-miR-381-3p hsa-miR-5007-3p hsa-miR-4666a-3p hsa-miR-5187-5p hsa-let-7a-3p hsa-miR-20a-5p hsa-miR-603 hsa-miR-4789-5p hsa-miR-125b-5p hsa-miR-331-5p hsa-miR-199a-3p hsa-miR-8089 hsa-miR-3692-3p hsa-miR-8485 hsa-miR-6793-3p
hsa-miR-6845-3p hsa-miR-3124-3p hsa-miR-199b-3p hsa-miR-4680-5p hsa-miR-656-3p hsa-miR-744-5p hsa-let-7b-3p hsa-miR-300 hsa-miR-6875-3p hsa-miR-514a-5p hsa-miR-98-3p hsa-miR-190a-3p hsa-miR-3941 hsa-miR-539-5p hsa-let-7f-1-3p hsa-miR-3129-5p hsa-miR-5571-5p hsa-miR-649 hsa-miR-637 hsa-miR-1229-3p hsa-miR-335-5p hsa-miR-6825-5p hsa-miR-137-3p hsa-miR-1343-5p hsa-miR-3150a-3p
hsa-miR-6826-3p hsa-miR-936 hsa-miR-193b-3p hsa-miR-1284 hsa-miR-330-5p hsa-miR-329-3p hsa-miR-1272 hsa-miR-5011-5p hsa-miR-4667-5p hsa-miR-2681-5p hsa-miR-1277-5p hsa-miR-6509-5p hsa-miR-3175 hsa-miR-3127-3p

microRNA set: histone H4K20 demethylase activity (GO:0035575)
